GO term: integrin biosynthetic process
Species: Sus scrofa
Database: Gene Ontology annotations
Description: The chemical reactions and pathways resulting in the formation of integrins, a large family of transmembrane proteins that act as receptors for cell-adhesion molecules.
Identifier: GO:0045112
Synonyms: integrin anabolism; integrin biosynthesis; integrin formation; integrin synthesis
Parent terms: is a macromolecule biosynthetic process; part of plasma membrane organization
Aspect: biological process
Evidence codes: IEA electronic annotation

Genes annotated directly (1):
- COL5A1 (collagen type V alpha 1 chain): involved in, IEA
